# GO0046856 phosphatidylinositol dephosphorylation

Organism: Rattus norvegicus
Source: miEAA, miRWalk GO mature

microRNAs (3):
rno-miR-132-3p, rno-miR-21-5p, rno-miR-494-3p
